Organism: Homo sapiens
Source: Gene Ontology annotations
Aspect: biological process
Evidence codes: IBA biological aspect of ancestor; IDA direct assay; IEA electronic annotation; IGI genetic interaction; IMP mutant phenotype; TAS traceable author statement

Genes annotated directly (7):
- CYLD (CYLD lysine 63 deubiquitinase): involved in, IMP PMID:21525013; IBA
- DAPK2 (death associated protein kinase 2): involved in, IMP PMID:10376525
- PTPMT1 (protein tyrosine phosphatase mitochondrial 1): involved in, IGI with STYXL1 PMID:24709986
- PYCARD (PYD and CARD domain containing): involved in, IDA PMID:14730312
- SGMS1 (sphingomyelin synthase 1): involved in, TAS PMID:14976195
- STYXL1 (serine/threonine/tyrosine interacting like 1): involved in, IGI with PTPMT1 PMID:24709986
- TP53 (tumor protein p53): involved in, IEA

Further genes annotated to more specific terms (160):
MSX1 CD74 NCK1 MIR17 APP SIAH1 FGF2 CAV1 BAX ARHGEF2 RPL26 CCAR2 ING2 GATA4 MAPK7 SYVN1 PARL MIR92A1 CDKN2D TRIM32 HYOU1 SNAI2 TP53BP1 SIRT1 KDM1A
RPS3 GSDME FBXO7 XBP1 MMP2 BCL2 MIR186 MCL1 HTRA2 MIR133A1 PDCD5 PRNP MIR195 NOC2L WNT1 TAF9 FCGR2B NHERF1 EIF2AK3 UBB NOL3 DDIAS PMAIP1 S100A8 BID
TAF9B HSPB1 ATF4 PPIA ARMC10 IL10 ENO1 MDM2 PPEF1 BCL2L12 LCK TMBIM6 IKBKG MIR27B PARP1 ATAD5 BECN1 PTGS2 BCL2L11 CLU EIF5A RNF183 YBX3 FBH1 P4HB
FYN RPS7 MAP2K1 MYC BCAP31 PIK3CB MIR16-1 NCK2 SNAI1 FBXW7 TMEM161A UBQLN1 MIR15A SOD2 NONO MIR132 PLAUR S100A9 CXCL12 ADCY10 PARK7 MIR19A SELENOS DDX3X CTNNB1
SFRP2 DNAJA1 PINK1 NME5 MIR29B1 TPT1 CREB3L1 PYCR1 PPIF CD44 SRC PRODH NKX3-1 CA3 RACK1 HERPUD1 SFPQ FZD1 BOK PTPN1 NFE2L2 HSPA1A FIS1 BAG5 VNN1
ACKR3 WFS1 EPO G2E3 URI1 SOD1 SEPTIN4 OPA1 BBC3 NACC2 PRKN MMP9 ERP29 TREM2 HIF1A PTTG1IP MARCHF7 MDM4 TAF6 ZNF385A INS TRAP1 MAGEA3 AKT1 LRRK2
TRIAP1 BCL2L1 MIF NUPR1 CREB3 MUC1 DDIT3 TXNDC12 BCLAF1 MIR21

GO term: regulation of intrinsic apoptotic signaling pathway
Any process that modulates the frequency, rate or extent of intrinsic apoptotic signaling pathway.
Identifier: GO:2001242
Synonyms: regulation of intrinsic apoptotic pathway; regulation of intrinsic apoptotic signalling pathway; regulation of mitochondrial-mediated apoptotic pathway
Parent terms: is a regulation of intracellular signal transduction; is a regulation of apoptotic signaling pathway
Regulates: regulates intrinsic apoptotic signaling pathway
Child terms with annotated genes: regulation of oxidative stress-induced intrinsic apoptotic signaling pathway (48); regulation of intrinsic apoptotic signaling pathway in response to osmotic stress (4); regulation of intrinsic apoptotic signaling pathway in response to DNA damage (32); regulation of endoplasmic reticulum stress-induced intrinsic apoptotic signaling pathway (32); regulation of intrinsic apoptotic signaling pathway by p53 class mediator (31); regulation of hypoxia-induced intrinsic apoptotic signaling pathway (7); regulation of nitrosative stress-induced intrinsic apoptotic signaling pathway (2); negative regulation of intrinsic apoptotic signaling pathway (103); positive regulation of intrinsic apoptotic signaling pathway (51)
